GO term: cellular response to pH
Species: Candida tropicalis MYA-3404
Database: Gene Ontology annotations
Description: Any process that results in a change in state or activity of a cell (in terms of movement, secretion, enzyme production, gene expression, etc.) as a result of a pH stimulus. pH is a measure of the acidity or basicity of an aqueous solution.
Identifier: GO:0071467
Parent terms: is a response to pH; is a cellular response to abiotic stimulus
Child terms with annotated genes: cellular response to neutral pH (49); cellular response to acidic pH (4); cellular response to alkaline pH (16)
Aspect: biological process
Evidence codes: IEA electronic annotation

Genes annotated directly: acts upstream of or within, IEA (23):
DFG16, VPS28, RIM21, HOG1, DAL81, TCC1, VPS20, RIM13, MDS3, RIM101, STP2, VPS22, RIM9, CRK1, RIM20, VPS36, VPS23, PHR2, NUP85, RIM8, PHR1, SNF7, SUV3

Further genes annotated to more specific terms (55):
ACH1, ASC1, BMH1, CAS4, CBK1, CCN1, CPH2, CRZ1, CRZ2, CSH3, CTN3, CTRG_06205, CUP2, DUR1,2, GCN4, GDA1, GPA2, HAP2, HAP43, HAP5, HDA1, HGC1, HGT12, HYM1, INP51,
KEM1, KIC1, KRE5, MOB2, MP65, MSS11, NOT4, NRG1, OLE1, PGA59, PMT4, PMT6, PSD1, PTC8, RBR1, RGD1, SEF1, SFL2, SIT4, SNF2, SOG2, SRV2, SSK1, SSU81, SSY1,
SUR7, SWI1, TOP2, UME6, YAK1
